HCC2270
Homo sapiens, Harmonizome dataset Klijn et al., Nat. Biotechnol., 2015 Cell Line Gene Expression Profiles

cell line derived from lung (Klijn et al., Nat. Biotechnol., 2015)

Set type: cell line
Association: gene-cell line associations by differential expression of gene across cell lines
Measurement: gene expression by RNA-seq

High expression (735):
LRRC57, DNLZ, AJM1, PPP4R1, ADAT1, ZNF592, C6orf52, TUBGCP4, RNF208, SBDSP1, PPP1R14B, CDAN1, KARS1, INO80, TMEM170A, EEF1E1-BLOC1S5, MLKL, DPH7, SLC35B3, RAB12, PLA2G4B, JMJD7-PLA2G4B, MFAP1, RIOK1, ZNF75A,
TMEM87A, JMJD7, LCMT2, SLC34A3, RFWD3, ANAPC2, EEF1E1, ZSCAN29, RPL23AP64, RUNDC1, FA2H, GDPD3, MBOAT1, VAPA, NDOR1, ABCC10, ST20, RNF224, TRMT2B, CYP1A1, NUP153, SAP30L-AS1, LINC00467, UBR1, HTATSF1,
EHMT1, LOC729737, BCAR1, POLR1C, HAUS2, PSMD7, PAXX, MROH6, ST20-AS1, MBOAT2, SF1, FBXW5, ZNF789, MYO19, PACS1, RRP36, RALBP1, NELFB, CHTF8, ACP6, TIGD2, CENATAC, PAK1IP1, EDF1, MPP3,
TET3, TRAF4, LOC100288778, SLC22A20P, TRAF2, AMMECR1, CPSF7, SNORD74, SSR1, XPO5, SCARNA27, TJAP1, RCCD1, FRMD5, CUL9, DCAF4L1, TP53BP1, ZNF876P, OSGEP, TMEM62, BRD2, MON1B, ZNRF1, FBXL18, MAPDA,
ZMYND19, JPX, LTB4R, E2F4, TMEM250, RPS6KA4, CCDC17, DGKH, TMEM14B, ZFAND2A, INPP5E, SSNA1, SNORA71C, RPL7L1, ZNF850, ARMCX5, LTB4R2, UCP3, WDR76, TSACC, HMGN1, EDC3, SNRNP200, LOC100130428, VPS37C,
ZDHHC5, PARP6, PRPF3, ABCA11P, NAPG, GANC, BLOC1S5, ZNF431, LAMC2, LOC100130547, ZBTB40, ZNF578, RSKR, HLA-F-AS1, EIF1AD, MAP3K9, SENP8, POLG, SNX19, CHMP3, MRPL14, SLC49A3, RNF103-CHMP3, TP53I3, ZNF732,
LOC100128130, RASAL2, TRIM39-RPP21, WHAMM, SMURF1, LOC100288069, UBN1, PPCDC, ZBED6, TICRR, UGDH, ZNF76, OSBPL3, MUC4, C1orf35, ZNF200, RPP21, AIMP1, LOC100134822, TRIP4, JPT1, SNORA71A, PIN4P1, DNASE1, LOC644794,
LONRF3, PLS3, ZDHHC9, POLE4, BAIAP2L1, IL18BP, C6orf132, ATAD3B, EPHA2, CATSPER2, PHKA1, UBA6-DT, SEC16A, YOD1, ENOPH1, CHD8, E2F3, SNAPC4, LOC100132287, HECTD1, ZNF106, NGRN, ARMC7, MRPL2, RTF1,
REV1, ARHGEF18, UPK3BL1, TMEM203, MAPKBP1, LOC100133091, GNG13, ADGRG4, LAMB3, PPL, PTPN2, ING2, NUFIP2, CYP4V2, NHSL3, GCLC, RCE1, ZSCAN25, MARK2, CRAMP1, SNRPA1, CAPN2, MYL5, ODR4, OSBPL7,
COX19, TMEM165, S100A10, C1orf116, LEMD2, MYO1B, ANKRD12, BCL9L, LOC100506136, PPP3CA, DDX56, ZNF329, RASGRF1, PPP1R11, PTGR1, GLG1, LOC100508782, MAK, ZNF185, SNHG12, PDIA3, RHBDL2, SNORA40, FTH1, PHPT1,
TMEM184A, UCKL1-AS1, ARHGAP5, CAPN1, FLVCR2, BCL2L2-PABPN1, RPAP1, TSSK4, HCG18, ZNF721, SLX4, HSPA12B, RBM41, TNK1, AGO3, ZNF551, SPIRE1, NOL10, SPATA32, LINC01347, SLFNL1, SMG7, NOL7, MTA2, NUP160,
PDCL3P4, CAMSAP1, MRPS18A, CFDP1, PHF12, EXOC6B, ZNF408, ABCA12, TREX2, SLC26A1, LOC90784, USP43, PPIL1, MAMDC4, FER1L4, PACSIN3, CYSRT1, TUFT1, ERV3-1, CLN6, EHBP1, LOC653712, MCUR1, NEIL1, KIAA0319,
ALG13, SRRT, YTHDC1, SNORD47, TRIM56, THUMPD2, MTCL1, RBAK-RBAKDN, DHX16, SNHG1, ZMIZ2, MEA1, UTP25, ZDHHC18, RREB1, TP53BP2, ABCG2, POLR2J4, TRAM1, SMG1, TBC1D3, PSMC3, ELMOD3, QSOX1, ZNF132,
TEP1, DGCR8, SH3RF1, STK38, MSANTD2, MYL12A, SIRPB2, XPR1, RIT1, PDXDC2P, ENTR1, PABPN1, TONSL, NEDD9, ALS2CL, MED20, AKAP13, SUPT6H, RRN3P3, COQ4, CCNYL1, G6PD, TAS1R3, C6orf136, LRP5L,
LOC286190, UNC45A, INAVA, CIMAP2, RABL6, SPDYE1, FAM20A, ELF4, TSPAN1, RNF31, UBE2D4, LASP1, MIR1282, SUCO, LOC440434, MAP3K14-AS1, ARK2N, FLJ23867, LINC01061, EDC4, PDXK, EME2, CLCF1, MIDN, LOC100132215,
LINC00174, IL13RA1, DEK, ARRDC1-AS1, SAPCD2, PPP4R3A, STEEP1, TMEM63B, PTPRK, BRWD1, LINS1, CATSPERZ, LMNA, KCNJ14, TRIM26, FBXO28, NSUN5, UBR2, GPR75, PPP2R5D, MUC1, ZNF695, NLRP9, PAK6, LOC100506411,
EHMT2, MRPL46, ESRP2, SMC1B, LOC100133331, GJA9, MYL12B, SERF2-C15ORF63, FHOD1, MAPK14, METTL4, MRS2, BRD9, DDX51, MDC1, TPRN, TPM3P9, BFSP1, SYTL4, CCDC85C, RNF121, SCFD1, BLOC1S5-TXNDC5, MUS81, PPIP5K1,
METTL17, ZKSCAN8P1, CEP72, IRAK1, TXNDC5, ZNF117, MIR3916, ERMARD, ARPC1A, EGFR, ARHGAP10, POLR2J2, TGFA, TMEM184C, FLNB, RBMX2, CELF1, TRA2A, ZNF202, TRIM39, KDM1B, SRF, MYH16, UTP4, AAK1,
RECQL4, ATXN1L, ABCF1, RBAK, USP53, TMC7, WDR73, MAP3K2, FAM50A, TBCC, WFDC3, FANCE, ANKMY1, RANBP9, TNIP2, CHAD, ZNF718, SMC5-DT, BCL7B, CCDC142, ADI1, YIPF3, QSOX2, ZNF319, SERF2,
GRHL1, DUSP11, MRPS34, ACIN1, WWP2, SERINC4, STK40, DIP2A, DPF2, ARHGAP27P1, CREBZF, MIRLET7BHG, TMEM63A, VPS33B, ABHD4, LAMA5, RBM4B, SETD4, TEAD3, LOC286437, NSUN2, ADPRHL1, CDH3, PLEKHN1, INTS11,
GET4, CAPZB, KRT7, MIR23AHG, POM121, EPN3, BAZ1A, SP140L, LINC00342, UBL4A, NRG4, NPTN, SEH1L, SLC10A3, LRRC69, TADA2B, SOAT1, NR3C2, STAB2, PARP2, STRN4, TIRAP, MFSD8, LCLAT1, RAB5IF,
CLSPN, LINC00667, LACTB2, GCLM, HYPK, DUSP12, TRAPPC12, SNORA61, SIM2, SLC7A6OS, U2AF1, CRIPAK, SNORA17B, MTMR2, PALLD, ACVR1C, ZNF571-AS1, SNRPC, GGNBP2, TIGD7, GFOD1, BYSL, LUC7L, PRMT2IP, AUP1,
AP1G2, KCMF1, WNT9A, ZFP1, ZBTB37, TAFAZZIN, TGIF2-RAB5IF, MAP2K1, CROT, TRIM16, YIPF6, SCAND2P, FAM111A, SLC39A1, TTC3P1, PRKRIP1, FAM219B, BCL2L2, LAMA3, NPR3, ULK3, DHRS1, ZNF398, DDX39B, ARFGAP2,
TMEM216, BLTP2, UTP14A, CTSC, COL7A1, PCNX3, ARIH1, WDR44, ZNF165, TMEM79, POLR2J3, CLTB, FBXL8, TTC9, GAL3ST3, ASH1L, INTS7, ARHGAP42, UNKL, ZNF134, ITSN2, PAWR, IQGAP1, NTN1, MICALL2,
SNORD76, SDCBP2, ZSCAN9, LINC01278, ZNF519, ATP6V1G2-DDX39B, RDX, LOC100507217, ZXDB, KRIT1, COG4, DSP, GOSR1, TRAPPC14, MUC20, FRK, FLNA, PRODH, KHDC4, RNPEP, BIRC6, MPRIP, ZC3H11A, TRIM16L, OCLM,
TSGA10, MSTO1, LY6G5B, ZNF211, SNORD79, BRCA2, RNF115, INPP4A, PDE8A, ZBTB35, RGL3, PDLIM5, CAMK2G, JARID2, GPLD1, ATP7A, LHX4-AS1, LINC02878, ZNF839, SLFNL1-AS1, SMYD2, SAMD10, PSME3, GEN1, LOC284837,
TTBK2, EID3, BRF1, GFER, RNF39, CDIN1, FAM220A, LOC100505716, RRM2, LINC00265, PPFIA1, KLHL22, TAF1, ZFHX3, MIR1304, PGCKA1, FLNB-AS1, CASP6, PSME4, TTLL11, NNAT, PGD, CCNQ, LINC01000, MIR25,
PRDM10, TBC1D22B, NBDY, TBX19, ZNF221, SIK2, SCAMP2, DYNC1LI2, BRCC3, CTSH, LPCAT2, ASB16, IKBKG, CDC42BPG, CAMSAP2, HSF4, RIPOR1, WDR1, TMX2-CTNND1, RRP15, PKM, LOC150776, LOC100630923, SMG1P3, ILRUN,
NQO1, KNOP1, KLHL20, PCSK6, SYCE1L, PRPF4, TAF1A, DSG2, PSMD11, GPR135, TET2, ACYP2, LSMEM1, PERM1, ATPSCKMT, FKBP2, USP37, CDH23, NKRF, CEACAM19, MITD1, EGF, PFKFB2, SON, EGLN3,
ATRX, LOC100653137, SPIN1, CTNND1, UVSSA, MED15, IER5, NAA35, DDX31, CCND1

Low expression (834):
CSTPP1, TMEM242, FBXO7, FAM53C, SIL1, SAE1, MID1IP1, RTCB, MAP1LC3B, NUCB1, CCNG1, SYF2, ARSA, PIK3C3, BLOC1S6, HSDL1, TPP1, AMPD2, MIR4700, DUSP22, OTUD5, CUEDC2, NR1I3, CCDC28A, TOMM40L,
SORD, C1RL, HVCN1, RPL27A, ACADSB, UBE2B, TIMM10B, EIF3J-DT, FBXO10, RPL23AP82, RELCH, CAMLG, CARS1, IFT122, NAP1L4, CD37, COPB2, DRG1, CHIC1, ZFR2, C1RL-AS1, CDC25C, S100A5, SHF, TEX56P,
ERF, DNAI7, SMAD2, COL5A3, FIG4, FARS2, GNAT2, LOC145783, PPIP5K2, TAS2R19, DYRK4, RABAC1, FAM216A, DDHD2, DCTN2, LANCL1, RNF185, CDPF1, LOC100289361, ALDH7A1, CCNH, LYRM4, WRNIP1, GOLM2, LOC100506990,
ZSCAN20, DPCD, HACL1, SNX2, C17orf75, ASMTL, MOB2, HSPA9, CEP120, ZNF407-AS1, GRHPR, RPS6, LOC729088, COX4I1, RWDD2A, RAB13, SCAMP1, TCTN1, BCKDK, RRAGA, TXNDC15, SNAPC3, EXOC2, GCGR, SLC27A1,
CAMK2A, PAQR8, PIK3R4, CALCOCO1, CNTLN, EIF3F, RAB3D, MBTPS1, HDHD2, DMAC1, SCO2, ESD, GALK2, DNAJC18, RIOK2, SLC33A1, PFKM, RB1CC1, LINC01023, NIPSNAP1, CHKB-DT, BORCS7-ASMT, CACNB1, RIPK1, PNRC1,
PLPP6, HACL2, RPE, RCN3, MIP, SEMA6C, ACAD11, ADH5, RPL13AP5, OXLD1, LOC644762, EEF1AKMT2, CFAP418, SLC4A8, CHST5, ECI2, ZBED5, MIR4680, CSNK1G3, SLC12A5, DYM, PTDSS2, CDC37L1, TIMMDC1, TMED7,
CTNNA1, VLDLR, SNORA60, BPNT2, COPG1, DZIP3, SEC62, NDST2, AK3, STXBP3, GPR62, PSMD13, FNIP1, ST13, LOC554206, FCGRT, DPM1, ZCCHC7, PRRC1, LOC100653247, MYLK4, LINC01011, LONRF1, RABL2B, AP2A2,
TSFM, SELENOM, NCBP2, PLGRKT, BPHL, SIRT3, ACTR6, ATG10, FAM227B, PDZD7, BBIP1, WDR48, FCER1G, NHLRC4, LOC554249, SPNS1, XRN1, ING4, TLCD3B, C5orf24, GID4, NMD3, NARS1, GFM2, SBF2-AS1,
LOC100652758, UNC119B, GTSE1, SLC25A6, TBC1D15, PCMTD1, BLTP3B, TTC21B, CACNA1C, RPLP0P2, ATP6V1H, H1-4, LOC646214, KLHL24, PLAA, CETN3, FAM174A, IFT81, RTN4RL2, SLC25A46, PRPSAP1, CIAO2A, PDIA5, KIF3A, PCCB,
APH1B, MRPS22, B2M, OLMALINC, SYNE3, INHBE, RFX3, TFDP2, RTN2, TBC1D22A, DNAJB5, KIF5A, DIAPH2, LMAN1, PSRC1, TEAD2, TSPYL1, EIF4ENIF1, TOLLIP, ELAC1, MRPL23, PDCD4, SMTN, RSBN1, TRABD,
KYAT3, SLU7, EXOSC3, RNA28S5, DNAI4, CD72, RPS20, RSL24D1, ATP6V1B2, C17orf100, RPL17-C18orf32, MXI1, NRSN2, CRYZ, ERICH6, SPATS2, CRELD2, MAP2K6, TAF10, LOC100507599, MIF, NDUFB5, BSX, SIRT4, SNORA59A,
NCKAP1L, JMJD6, RRAGB, C19orf73, CDC14A, BORCS7, PDE8B, ABTB1, PPP1R2, CTR9, BBC3, BIRC5, CHRD, IFT74, HNRNPA0, REEP2, USP30, ANKRA2, PDHB, KCTD17, MAMSTR, ABI2, POGZ, ARSK, ZNF614,
CDNF, DNAAF1, MEX3C, C12orf75, PHAX, PPP1R27, RPS27L, WDR13, VPS9D1-AS1, DHRS4L1, MIF-AS1, RPGR, TMEM232, GRB10, COMMD9, PYROXD1, PSIP1, HSBP1, ASIC1, SWI5, RPL15, PEX5, TCP11L2, CERS5, UBALD2,
SLC17A7, COQ5, VSIG10L, LOC730098, TTYH2, PBDC1, PPP1R2B, WDR45, IER3IP1, MEGF8, MIEN1, ZBED4, GOLGA7, PIP5KL1, KLHL9, EPB41L4A-AS1, LOC100506518, ASMTL-AS1, NCKAP5L, FXR1, IFTAP, PXK, TRIM69, SIRT1, MRPL17,
C5orf15, PEBP1, PIH1D1, TSPYL4, UQCC1, GPR162, XPC, SARAF, PPARA, COX7C, HINT1, PTMS, RN7SL2, GTF2IRD2P1, PGPEP1, GPR155, CPS1, ASPRV1, LOC100130856, SEPTIN1, USP27X, UBXN2B, ST6GALNAC4, USP10, KANSL1L,
MIR4743, SYN1, LZTFL1, EIF4EBP1, ARRDC3-AS1, ACACB, ANKS1B, RHEBL1, TMEM8B, DGLUCY, MAP1LC3B2, CD164, CA11, XPOT, RNF13, LYSMD3, LOC100287015, EBLN3P, TMEM86A, ETFRF1, LNP1, ZNF487, MMP11, BAG4, ARF3,
FAM32A, PLEKHA4, LMBR1L, TRMU, YAF2, SLC12A2-DT, ACP5, RPLP2, ELP3, CASS4, GTSE1-DT, FGF7P3, FLJ13224, LSM1, RARRES1, RPL13, MRPS16, CCDC77, LRCH3, UFL1, TCTN2, GLI1, PHGDH, SLC25A42, PMCH,
MAGED2, PSTPIP2, RAB5B, TMLHE, RRM1, APPL2, DEPDC5, IKZF5, LRRC17, GSTP1, HSPA4, UBFD1, CLSTN3, PLPBP, DCAF10, TGS1, ME2, EEFSEC, PJA2, CCNB2, RPP40, TMEM231, PLCB4, DHRS4-AS1, CLIC4,
PIERCE2, LPCAT3, RPS9, TMEM9, ERICH1, PTGR3, ARHGEF25, WDR7, MOSPD2, FMNL3, PHF21A, ELK1, LOC100507437, PPP2CA, STAG1, RN7SL1, GLIDR, IFITM3, FBXL22, PIAS2, MTAP, SCAMP1-AS1, C18orf54, XRCC1, CEP162,
PCNP, HBP1, PIGN, TAMALIN, DCTN3, LINC01560, BRD8, RASGRP4, MLYCD, NPHP3-ACAD11, TOR1A, PSAT1, GTF2H2C, AFG2B, SRP19, TNNT1, CNNM2, DECR1, HSD17B4, WIPI1, MINPP1, PBXIP1, B9D1, TCN2, TYMP,
CA12, CA9, DMXL1, TCF12, EDEM2, HSP90B3P, FLACC1, TYW3, FHIP1B, LOC81691, YWHAH, SNX22, EEIG2, SAMD15, NARF, ZNG1E, ACSF3, TACR2, TOB1-AS1, MRPL3, ITGA9, ETF1, LZTS3, HMMR, TXNL1,
LIN37, LETM2, DCP1B, LTBP4, PCK2, DYNC2LI1, FAM131B, SWSAP1, GABBR1, TIPE1, KDM5A, TCEA1, GPN3, LOC100507291, ZNF740, SLC35C1, RABGGTB, SETD9, LINC01521, TTLL9, TCEANC, ZFYVE1, GK, ST6GALNAC6, CDYL,
EIF1AX, PXYLP1, B3GNT1, METTL6, CCDC192, PIP4P2, SPATA2L, NAT14, INTS9, APC, CATIP, CHMP7, PARPBP, ZBTB20, ANAPC5, FUNDC1, PLCD1, TRAPPC2L, ARSB, TIMM21, CD81, LOC100506713, TMEM167A, NQO2, ESYT1,
NRSN2-AS1, RFK, UBE2V2, CYLD, CDC23, BMERB1, LRRC34, ZNF703, SAT2, RMND1, SEC61A1, LOC100129215, TCTN3, TNFRSF10C, GMPS, MIR4685, C18orf32, LZTS2, PCCA, LARGE1, TBC1D23, RETREG2, CDIPT, RBBP7, RBL2,
ODAD4, LOC100506844, HIBCH, RNASEH2A, IFT80, KIAA0586, WASHC2C, SLC43A1, TBC1D16, EIF2S3, INTS6L, PKD1L3, MTMR10, TMX4, SNORD118, KDM4C, CC2D2A, LOC341056, SLC2A13, HSPB1, WEE1, VPS13A, SKP1P2, POLR3A, DHRS4,
NXPE3, CENPH, SYCP3, PTCD2, CATSPERD, LOC100507460, TOLLIP-DT, LOC646903, ALDH2, KIF20A, LYRM7, CTIF, NCAPH2, RBMXL1, BORCS5, MIR4800, MBD2, ANXA6, ATP6AP2, PPP6R2, ADD3-AS1, DDX17, NUCB2, EID2B, RAB7A,
IKBKB, MAGEF1, OAF, DHX36, RDH11, SNORA53, CIMIP7, TSNARE1, ALDH8A1, DDIT4, CSRNP2, PRR34, P2RX6, LOC440028, PHYH, ARL14EP, PODNL1, TRPV4, OPN1SW, ENTREP3, COG5, MRPL15, TMEM200B, ZNF688, BNIP3L,
EEF1A1, ABHD6, KCNH3, SBF2, ZBED3-AS1, FOXO4, KLRG1, CCDC74A, PRMT6, MMUT, GDF9, IPO7, ZDHHC24, ZNF674, FBXO31, CREBRF, PAIP2, CCDC175, KRABD4, TRIM72, DMC1, GSTM2, XRCC4, DHRS4L2, DRC1,
TRMT10C, SOX12, KATNAL2, MARVELD1, CCDC163, ECD, TMC2, CIRSR, H1-10-AS1, SLC6A9, TBX10, UBE2E1, CLPP, TCP11L1, SARS1, PECR, HAUS6, CHPT1, AMOT, KIAA0930, PPP4R1L, CEP97, GOLGB1, GNPTAB, API5,
JUND, EIF3J, GTPBP6, AKAP7, QPCTL, IFI27, VDAC3, SSR3, SLC25A51, CPED1, IK, RASL10B, PPIB, PHC1, XTBD1, LINC00294, SEPHS2, EXT2, MAGED1, LAGE3P1, ZNF576, LINC03124, SNX3, B9D2, RNF122,
IPMK, ACTR1A, DHTKD1, DUSP8, MFSD1, ZNF579, MIR4426, SKIC3, LIMK2, ZSWIM3, FCHO1, LOC389831, SUMO1, TBCD, LOC100506459, AKIP1, IQCN, RAB36, GOT1, LCT, LEAP2, FKBP8, SECISBP2L, GTF2E1, CTDSPL2,
DDX39A, MIR2277, PPP3CC, BIN3, CCDC25, ZBTB32, ACVR2B-AS1, CHCHD7, TMEM161B-DT, RPL17, RUVBL1, CCDC106, CEP68, BET1L, PTTG1, C12orf76, NACA2, BCKDHB, VDAC1, CLDND2, ZBED3, FLJ37201, SEMA6B, NAGA, CASK,
C20orf144, DTD1, MARCHF8, DNAJC19, PRR14, FLT3LG, UBA5, ZNF747, KLF13, MELTF-AS1, GABPB1-IT1, RAB40B, TXNL4A, SLC16A1-AS1, ALDH1B1, GINS4, HADHA, CLN3, RNF41, ELP2, RPL23P8, ARFIP2, SDCBP, RGS14, TOMM70,
SLC30A5, ACADM, NUDT18, KIZ, RTBDN, TRMT10B, INPP5J, PFDN1, HERPUD
